# acquired immunodeficiency syndrome

Organism: Danio rerio
Source: Alliance of Genome Resources disease annotations
Evidence codes: IEA electronic annotation

A Human immunodeficiency virus infectious disease that results in reduction in the numbers of CD4-bearing helper T cells below 200 per microliter of blood or 14% of all lymphocytes thereby rendering the subject highly vulnerable to life-threatening infections and cancers, has material basis in Human immunodeficiency virus 1 (Lentivirus humimdef1) or Human immunodeficiency virus 2 (Lentivirus humimdef2), which are transmitted by sexual contact, transmitted by transfer of blood, semen, vaginal fluid, pre-ejaculate, or breast milk, transmitted by congenital method, and transmitted by contaminated needles. Opportunistic infections are common in people with AIDS.

Associated genes (26):
- tnfb (tumor necrosis factor b (TNF superfamily, member 2)): marker via orthology, IEA based on TNF (Hsa)
- mhc1zba (major histocompatibility complex class I ZBA): implicated via orthology, IEA based on HLA-A (Hsa)
- arhgap44a (Rho GTPase activating protein 44a): implicated via orthology, IEA based on ARHGAP44 (Hsa)
- mhc1zja (major histocompatibility complex class I ZJA): implicated via orthology, IEA based on HLA-A (Hsa)
- cd4-1 (CD4-1 molecule): marker via orthology, IEA based on CD4 (Hsa)
- mhc1uma (major histocompatibility complex class I UMA): implicated via orthology, IEA based on HLA-A (Hsa)
- mhc1uba (major histocompatibility complex class I UBA): implicated via orthology, IEA based on HLA-A (Hsa)
- mhc1zea (major histocompatibility complex class I ZEA): implicated via orthology, IEA based on HLA-A (Hsa)
- mhc1zfa (major histocompatibility complex class I ZFA): implicated via orthology, IEA based on HLA-A (Hsa)
- tnfrsf1a (tumor necrosis factor receptor superfamily, member 1a): marker via orthology, IEA based on TNFRSF1A (Hsa)
- igf2a (insulin like growth factor 2a): marker via orthology, IEA based on IGF2 (Hsa)
- ido1 (indoleamine 2,3-dioxygenase 1): marker via orthology, IEA based on IDO1 (Hsa)
- ccl35.2 (chemokine (C-C motif) ligand 35, duplicate 2): implicated via orthology, IEA based on CCL4 (Hsa)
- mhc1zca (major histocompatibility complex class I ZCA): implicated via orthology, IEA based on HLA-A (Hsa)
- zgc:174904 (zgc:174904): implicated via orthology, IEA based on CD209 (Hsa)
- tnfa (tumor necrosis factor a (TNF superfamily, member 2)): marker via orthology, IEA based on TNF (Hsa)
- abcb4 (ATP binding cassette subfamily B member 4): implicated via orthology, IEA based on ABCB1 (Hsa)
- ccl35.1 (chemokine (C-C motif) ligand 35, duplicate 1): implicated via orthology, IEA based on CCL4 (Hsa)
- cd209 (CD209 molecule): implicated via orthology, IEA based on CD209 (Hsa)
- cd8a (CD8 subunit alpha): marker via orthology, IEA based on CD8A (Hsa)
- ercc2 (ERCC excision repair 2, TFIIH core complex helicase subunit): implicated via orthology, IEA based on ERCC2 (Hsa)
- arhgap44b (Rho GTPase activating protein 44b): implicated via orthology, IEA based on ARHGAP44 (Hsa)
- igf2b (insulin like growth factor 2b): marker via orthology, IEA based on IGF2 (Hsa)
- mhc1zda (major histocompatibility complex class I ZDA): implicated via orthology, IEA based on HLA-A (Hsa)
- tnfrsf1b (tumor necrosis factor receptor superfamily, member 1B): marker via orthology, IEA based on TNFRSF1B (Hsa)
- cd68 (CD68 molecule): marker via orthology, IEA based on CD68 (Hsa)

Identifier: DOID:635
Synonyms: acquired immune deficiency; Acquired Immune Deficiency Syndrome; Acquired Immuno Deficiency Syndrome; Acquired Immunodeficiency Syndromes; acquired immuno-deficiency syndromes; acquired immunologic deficiency syndrome
Parent terms: is a human immunodeficiency virus infectious disease; is a Slow Virus Diseases
